Organism: Xenopus tropicalis
Source: Alliance of Genome Resources disease annotations
Evidence codes: IEA electronic annotation

Associated genes (1):
- stk36 (serine/threonine kinase 36): implicated via orthology, IEA based on STK36 (Hsa)

Disease: primary ciliary dyskinesia 46
A primary ciliary dyskinesia characterized by recurrent sinus and respiratory infections, with reduced pulmonary function and uncoordinated beating of respiratory cilia that has material basis in homozygous mutation in the STK36 gene on chromosome 2q35. Situs abnormalities have not been reported.
Identifier: DOID:0070758
Synonyms: CILD46; STK36-related condition
Parent terms: is a autosomal recessive disease; is a primary ciliary dyskinesia
